Relations of Homo sapiens XAGE2 in curated interaction databases, through Pathway Commons

XAGE2 interacts with CBX5 (IntAct/BioGRID) [PMID 28514442]; EHMT1 (IntAct/BioGRID) [PMID 28514442, 33961781]; EHMT2 (IntAct/BioGRID/HPRD) [PMID 16189514, 28514442, 33961781]; EPS8 (IntAct/BioGRID) [PMID 25814554]; FOXP4 (BioGRID) [PMID 21516116]; GMCL1 (IntAct/BioGRID) [PMID 25416956, 28514442, 32296183, 33961781]; GMCL2 (IntAct/BioGRID) [PMID 25416956]; KLHL8 (BioGRID) [PMID 33961781]; POT1 (IntAct/BioGRID) [PMID 21044950]; TERF2IP (IntAct/BioGRID) [PMID 21044950]; THOP1 (BioGRID) [PMID 33961781]; WIZ (IntAct/BioGRID) [PMID 28514442, 33961781]; ZNF462 (BioGRID) [PMID 33961781]; ZNF644 (IntAct/BioGRID) [PMID 28514442, 33961781].